SRRM3 (Homo sapiens): relations recorded in MSigDB transcription factor motif sets

SRRM3 has its expression controlled by FOXN1; GTF3A; MYOD1; REPIN1; TFAP2C; TFAP4.